# SOAT2

Organism: Homo sapiens
Source: miEAA, miRTarBase mature

microRNAs (3):
hsa-miR-335-5p, hsa-miR-377-5p, hsa-miR-6086
